Organism: Mus musculus
Source: Alliance of Genome Resources disease annotations
Evidence codes: IEA electronic annotation

Associated genes (1):
- Rpl21 (ribosomal protein L21): implicated via orthology, IEA based on RPL21 (Hsa)

Disease: hypotrichosis 12
A hypotrichosis that has material basis in a autosomal dominant mutation of the RPL21 gene on chromosome 13q12.2.
Identifier: DOID:0110709
Synonyms: hypotrichosis type 12; HYPT12
Parent terms: is a autosomal dominant disease; is a hypotrichosis
